photoreceptor cell outer segment organization
Danio rerio, ZFIN single-gene phenotypes, by affected structure or process

A process that is carried out at the cellular level and results in the assembly, arrangement of constituent parts, or disassembly of the outer segment of a photoreceptor cell, a sensory cell that reacts to the presence of light. The outer segment of the photoreceptor cell contains the light-absorbing materials.

Identifier: GO:0035845
Synonyms: photoreceptor cell outer segment organisation; photoreceptor outer segment organization
Parent terms: is a cellular component organization; part of photoreceptor cell development
Aspect: biological process

Genes whose perturbation gives this phenotype (11):
- bbs4 (Bardet-Biedl syndrome 4): (disrupted) AB/EKW + MO1-bbs4 ZDB-PUB-120111-20
- cc2d2a (coiled-coil and C2 domain containing 2A): (decreased process quality) cc2d2a<w38/w38> ZDB-PUB-110811-12; (decreased process quality) cc2d2a<w38/w38>; w62Tg ZDB-PUB-110811-12
- eys (EGF-like photoreceptor maintenance factor): (decreased process quality) eys<rmc101/rmc101> (TL) ZDB-PUB-180728-4
- kif17 (kinesin family member 17): (delayed) kif17<mw405/mw405> ZDB-PUB-170328-10; (delayed) kif17<sa0119/sa0119> ZDB-PUB-170328-10; (delayed) WT + MO1-kif17 ZDB-PUB-170328-10
- kif3a (kinesin family member 3A): (disrupted) kif3a<sa1617/sa1617> ZDB-PUB-160730-7
- kif3b (kinesin family member 3B): (delayed) kif3b<jj203/jj203> ZDB-PUB-120207-18
- kif7 (kinesin family member 7): (delayed) kif7<mw406/mw406> ZDB-PUB-170328-10
- ninl (ninein-like): (disrupted) WT + MO1-ninl ZDB-PUB-151021-1; (disrupted) WT + MO2-ninl ZDB-PUB-151021-1
- rab8a (RAB8A, member RAS oncogene family): (decreased process quality) WT + MO2-rab8a ZDB-PUB-110811-12
- rp2 (RP2 activator of ARL3 GTPase): (disrupted) WT + MO3-rp2 ZDB-PUB-110713-46
- si:ch211-185a18.2 (si:ch211-185a18.2): (decreased process quality) si:ch211-185a18.2<i264/i264> ZDB-PUB-180206-3; (decreased process quality) si:ch211-185a18.2<i263/i263> ZDB-PUB-180206-3; (decreased process quality) si:ch211-185a18.2<i262/i262> ZDB-PUB-180206-3
